# Isogranulatimide

Organism: Homo sapiens
Source: DSigDB
Evidence: kinase inhibitor profiling, RBC panel

Targets (6):
- PIM3 (Pim-3 proto-oncogene, serine/threonine kinase): 4.48% of control activity at 0.5uM
- NUAK1 (NUAK family kinase 1): 12.1% of control activity at 0.5uM
- FLT3 (fms related receptor tyrosine kinase 3): 9.86% of control activity at 0.5uM
- GSK3A (glycogen synthase kinase 3 alpha): 10.37% of control activity at 0.5uM
- PIM1 (Pim-1 proto-oncogene, serine/threonine kinase): 1.43% of control activity at 0.5uM
- MAP4K5 (mitogen-activated protein kinase kinase kinase kinase 5): 13.47% of control activity at 0.5uM
